Organism: Homo sapiens
Source: Harmonizome dataset DISEASES Text-mining Gene-Disease Association Evidence Scores 2025
Set type: disease
Association: gene-disease associations from automated text-mining of biomedical literature
Measurement: association by text-mining

Genes (1302):
GLA, NPC1, GALC, NPC2, ARSA, SMPD1, PSAP, CHIT1, UGCG, GLB1, GM2A, SNCA, GBA2, ASAH1, IDUA, OGA, LAMP2, ATP13A2, SUMF1, LRRK2, ETFA, CTSD, LAMP1, TFEB, SGSH,
IDS, PRKAG2, NAGA, CTSA, PRKN, CLN3, NAGLU, VPS35, GALNS, MCOLN1, GABBR1, CCL18, MGAM, PINK1, SI, ARSB, PPT1, LIPA, MYBPC3, PARK7, SPTLC1, A4GALT, SPTLC2, SMPD2, SCARB2,
TTR, CLN6, SPTLC3, MYH7, ALB, APOE, NEU1, ACE, CTSS, APP, CTSB, UGT8, GUSB, GRN, DNAH8, MAPT, CFTR, GPNMB, CLN8, PLA2G6, SQSTM1, GFAP, TPP1, HTT, HGSNAT,
TMEM175, TNF, CANX, CD68, SPHK1, MAN2B1, MYL3, CLN5, ACTC1, MTOR, MBP, IL1B, LDLR, FUCA1, FBXO7, GAA, IL6, CD34, CERS1, VPS13C, SORT1, PLP1, TH, SPHK2, F9,
CERK, TNNT2, AIF1, ABCA1, IGF2R, SPG11, TARDBP, TLCD3B, MAN2C1, HEXB, RAB5A, TPM1, B4GALT6, SOD1, COL4A1, CD1D, HSPA4, SLC17A5, CERS2, MYL2, SMN2, SGPL1, RAB29, ACTB, PSAPL1,
SMN1, INS, PSEN1, NPC1L1, CCL3, BECN1, GAPDH, DNAJC6, GDF1, SYNJ1, MYH14, PSMA7, SLC6A3, SGMS1, CERT1, TMEM106B, TGFB1, SMPD4, POLG, M6PR, TPCN2, GDNF, CTNS, MAG, C9orf72,
HBB, HSPA8, CHIA, BDNF, TREM2, HMGCR, SMPD3, NPB, MANBA, NOTCH3, CYP2D6, NPPB, SERPINA1, CD4, RAB10, PAH, AKT1, CERS6, CCL2, ATG7, GNPTAB, MFSD8, ASAH2, UMOD, PXDN,
TNNI3, PXDNL, FUCA2, ATG5, DDC, SREBF2, ACP5, IFNG, ACER1, DNAJC13, CYP46A1, SMPDL3B, HEXA, ADA, FA2H, RIPK3, TTN, OSBP, DNAJC5, RAB8A, GNS, TFRC, IL10, KLF4, ATP7B,
PANK2, CTSL, RBFOX3, B4GALT5, SCN9A, OTC, APOB, EGF, MAP1LC3B, CASP3, EEA1, SOX2, DMD, APOA1, KCTD7, NEFL, CERS3, FXN, ABCD1, DEGS1, GNPTG, UCHL1, A3GALT2, TLR4, PRNP,
CHMP2B, ACER2, CD8A, CYP27A1, FGF2, ULK1, VPS16, CCL4, GJC2, LRP2, MOGS, VPS33A, LMNA, CERS4, ARSG, ACER3, NES, MTX1, SNCB, IL1A, ASPA, PLEKHA8, CALB1, REN, NGF,
CAV1, HSP90AB1, RAB11A, HSP90AA1, CTSF, CYCS, PSEN2, GABARAPL2, GAL3ST1, HHEX, DHCR7, SCARB1, TMEM230, CHCHD2, S1PR3, CERS5, POU5F1, MAP1A, VCP, MTHFR, CACNA1A, PLA2G15, IGF1, PIKFYVE, COL4A3,
FMR1, TP53, WDR45, PTPRC, ARL5B, SCAP, ENPP7, GABARAPL1, STARD3, MYC, CALR, ZFYVE26, FLNC, IL4, OLIG2, SYN1, MOG, HSPA5, GABARAP, GJB2, COQ2, AARS2, SAMD8, KDSR, NPHS1,
CKM, ITPR1, S1PR5, ITGAM, VDAC1, GLTP, ARSK, CSF2, COL4A2, CHI3L1, CSF1R, CLCN7, CNP, CKMT1B, TMEM97, CKMT2, KCNA3, CKB, LGALS3, RAB39B, CD163, MAP1B, CSRP3, VPS26A, OPTN,
ST3GAL5, COL4A4, STS, BACE1, PODXL, LMX1A, PMM2, FN1, CD1B, POLR3A, VAC14, CALCOCO2, ABCG1, GPT, SYT7, ICAM1, DCTN1, CP, XPR1, CXCL8, TFE3, BAG3, TMEM192, GPR65, EIF2B2,
MECP2, FIG4, DNAJB1, TMEM43, CTBS, GSK3B, SCN5A, LPL, COL4A5, SGMS2, ATF6, APOL1, PPP1R12C, NOS3, GBE1, RYR2, CRP, SHH, SMAD9, NEU4, FUS, PKP2, RIPK1, CD63, PCSK9,
TOMM20, ATG12, NPHS2, GABBR2, PAX6, CCR5, POLR3B, GOLPH3, EPO, THY1, VAMP2, RAB1A, MAP1S, B4GALNT1, TBC1D15, PIK3C3, RAB7A, S1PR2, B3GALT4, SPTSSA, IL2, RPE65, HADHA, ARSL, ATG9A,
NANOG, BCL2, ELN, TUBB4A, ERVW-1, CYBB, ATG16L1, NAGPA, LMX1B, INF2, STX17, HFE, SYT11, SYNPO, MAOB, MLKL, CD1C, MFN2, CD19, ARL8B, CST3, HEXD, CSF1, MPV17, PTGDS,
CD1E, SLC5A7, MCOLN2, CALM3, BIN1, CHI3L2, IL18, INSR, OSBPL5, ATG14, GCDH, YWHAQ, VPS29, ZFYVE27, RYR1, CSF3, PPARG, IL3, ITIH4, SYT12, CTNNB1, DSG2, ST3GAL2, SNX14, ATXN2,
PPARGC1A, GJB1, BTD, CTSK, FOS, WIPI1, LCAT, AGT, KCNN4, B2M, DNAJB11, CD1A, TGOLN2, SLC38A9, BRCA1, MAPK3, PGK1, PGK2, CCL5, EEF1A1, MOBP, ACADVL, SOAT1, VPS11, FLOT2,
WIPI2, SCN10A, XBP1, SERAC1, CALML5, NBR1, PIK3CA, NEU3, ALDH5A1, CTSC, ALPK3, AGA, FYCO1, APOD, CALML3, FBN1, PIK3CG, CALML6, IL17A, CH25H, ACADM, JUN, VCAM1, NFKB1, SPAST,
CALML4, OCRL, TNFRSF1A, PIK3CB, ELOVL4, RBM20, TYROBP, CLCN5, CD44, VWF, HDAC9, MAF, EEF1A2, GAMT, FCGR3A, FAH, EGFR, SH3GL2, MYH6, SREBF1, DSC2, JPH2, SLC2A1, MCOLN3, ITPR3,
SNAP29, PIK3CD, SUOX, INSIG1, PTEN, VAMP7, GLS2, KCNQ1, IFNB1, MRC1, BCL11A, CSTB, CD36, RAB4A, TBK1, F2, TCAP, SORL1, MMEL1, NHLRC1, EPG5, ERF, HPRT1, SLC18A2, PITX3,
FLOT1, LGALS4, CD300C, SRC, RHOA, MYOZ2, CLEC4E, EIF2B5, VAMP8, HAMP, CNTF, MMP9, EIF4G1, UGGT1, SPP1, TMEM119, ABL1, CLU, PI4KB, SNCG, SOX10, RB1CC1, IL13, C5AR1, DLG4,
NAGS, HTRA2, GCH1, DSC3, STBD1, PIK3R4, LYST, RPL36A-HNRNPH2, LRP1, HMGCS1, DNM1L, FGF8, CHM, TLR2, CTSZ, CHID1, AMBP, LAMA2, ELOVL1, SFTPC, GLS, GP2, CDK5, SPTSSB, CASP8,
DHCR24, PRKACB, VPS39, ACTN2, APTX, PIP4P1, IFNA1, SIGMAR1, NR4A2, PRKACA, DGKQ, FAS, F8, C19orf12, PRKACG, LIN28A, FCGR3B, VPS18, FURIN, UVRAG, ATXN7, CX3CR1, LMO2, SPG7, CASP1,
CD2AP, EDN1, BCHE, KCNH2, EIF2B4, SACS, SLC1A3, CXCL10, NEUROG2, SFTPB, VAPB, PANK1, DGUOK, SEL1L, TSC2, DSP, ATXN3, ATG3, KITLG, DNM2, PLG, PEX5, SLC66A1, IL2RG, PECAM1,
AMBRA1, RHO, TFEC, TNFSF11, SGPP1, ERN1, PEX7, C3, SYP, AGL, TOMM40, SLC1A2, SCN11A, RILP, ZKSCAN3, PPARA, BCKDHB, TRIM8, SH3TC2, SOX1, PLEKHM2, SETX, PCCA, STUB1, VPS4A,
KIAA0319L, TRPV1, SIRT1, BGLAP, DEGS2, VAPA, S1PR4, HSP90B1, ABCB11, NTF3, EIF2AK3, CXCL12, WAS, ATP6AP2, PLA2G4A, HPD, NLRP3, ATG13, UNC13D, AGFG1, NRTN, MAP1LC3A, LEP, RRAGC, ABCG5,
FGF20, MME, PPIG, CIDEB, ERLEC1, SEC61A1, CBS, CGAS, GTPBP1, ABCA12, ALG12, GAK, CXCR4, POMC, SYT1, GIGYF2, AP5Z1, RAB35, ATP1A3, SCP2, MMUT, PI4K2A, VPS8, RETREG1, TSG101,
NR3C2, RHEB, PLEK, NTRK1, CYP21A2, TLR9, PLAUR, FYN, VPS13A, FGF10, KIF1A, FGF4, LRP10, LY96, PLEK2, ABCA3, ERV3-1, NFASC, PDHX, PKLR, PKM, EIF2B1, YKT6, CCZ1, STAT3,
VTI1B, TYRP1, ATP4A, FOXG1, FGF7, RUBCN, UBQLN2, FGF9, CREB1, ERVFRD-1, COMT, STARD4, ENG, TBP, ATP12A, PLEKHM1, STX6, NGLY1, FGF5, FGF3, NPPA, GALT, PTH, RAB3A, CCZ1B,
EIF2B3, SYN2, MBTPS1, TSPO, ALDH3A2, HYAL1, FGF18, TRPA1, ADSL, FGF17, MCCC1, SNCAIP, ATM, MAOA, STX7, HSD17B4, MAN1B1, FGF22, FGF16, FGF6, CEP290, SHANK3, AFP, PVALB, TRPC6,
RNASEH2B, CYP3A4, ACTN4, HSPB3, S100B, FDFT1, MAN1A1, SYN3, CD80, BRCA2, EIF2AK2, ATP8B1, STX1A, VPS13D, AGXT, ATP6V0A1, TFAM, SNAPIN, NEU2, CAPN8, ACE2, MEFV, BAX, COL1A1, ALPL,
ATP10B, CAV3, MMACHC, TREH, ZNF746, UGGT2, GDAP1, TAC1, MTM1, ANXA2, THBS3, BSCL2, RRAGD, SUMF2, ELP1, THAP1, B3GNT5, RABIF, CPT2, PTCHD1, SPNS2, PAX2, PGRMC1, COQ8B, PTPN11,
OS9, NGFR, HMGA2, NOD2, FOXA2, MBTPS2, MFN1, SELP, CEL, BMP4, WDFY3, ESR1, F3, PLAT, SPTBN2, ABCA4, PACS1, ABCG8, WT1, TCIRG1, STIM1, CASQ2, MPO, MMP3, MYD88,
ACHE, HMBS, RPS6KB1, NEUROD1, ABCA7, COQ8A, TTPA, MITF, GJA1, CD47, TBL1X, SLC6A8, VTN, CD40, CD86, TAF1, NCAM1, KMT2B, PTCH1, BCL2L1, CYBA, ST8SIA2, KCNJ6, CLTCL1, ACOX1,
GANAB, EPM2A, UGT3A1, ENGASE, OAT, SNAP25, EDEM1, PYGM, GNPAT, HEPACAM, TPCN1, PDGFRA, ITM2B, SH3GL3, GPX7, FGF13, HGF, ARF1, PICALM, GPX3, UBE3A, HP, KCNJ10, PKHD1, LCT,
GPX2, ITGAX, XIAP, TAX1BP1, PDIA3, LOX, IL5, HSPA9, GPX6, SOD2, CD33, COX4I1, GPX8, CD74, KDELR1, TYR, PACS2, CD38, SGCE, FLT3LG, GPX5, GRAMD1B, SLC5A2, ANXA5, CLTC,
CUBN, FABP5, NECAB2, PCSK1, GNE, MAP2, SURF1, HTRA1, GLB1L3, COL1A2, CACNA1C, PFN1, MARCHF6, IGF2, RHOT1, ZFYVE1, ATP6AP1, TNFRSF11B, CD81, CX3CL1, MVK, JAK2, COQ6, COASY, SELE,
STX2, PGM1, MYPN, GCG, IRGM, SQLE, PTGS2, GSN, TLR3, HIF1A, SLC35D4, ULK2, COL18A1, TMEM108, ABCB1, PNPLA1, ADCY10, DGAT1, CXCL1, CASP9, SLC25A13, NEFH, PHYH, THBS1, DDIT3,
PLD3, ANK1, OXA1L, SIL1, FOXP3, FTL, PPIA, ST8SIA1, AR, HSPB1, SLC37A4, JUP, MCU, TGFB3, PTPN23, ATG4B, SERPINE1, RPTOR, SPAM1, ABCC6, AP3B1, ALG1, HDAC6, SH3GL1, GRIN2B,
NOTCH1, SCN1A, HMOX1, SNAP23, CFH, SMO, LMAN1, TWNK, HCRT, STX11, LYN, NCEH1, KNG1, CTSE, SNX2, RRAGA, PARL, TRPV4, ATN1, OLIG1, NEDD4, GOSR2, CD9, SCD, BMPR2,
SERPINA7, PEX6, C1QA, ATG101, GRIA1, DNM1, ASCL1, NF1, IFNA2, CNTN1, TNNC1, RAB27A, ATP6V1A, ETFDH, DARS2, FKBP10, TXN, CDC42, DHFR, REEP1, GALK1, APOC3, CHAT, MFSD2B, RNASET2,
UROS, FKTN, STAR, SGPP2, LDB3, CYP7B1, TPPP, NCF1, APOC1, DRD2, STT3B, CYP7A1, TOR1A, ALG6, TGM1, L2HGDH, ATXN3L, SLC7A7, POTEF, COL2A1, TOLLIP, KIT, TYMP, POLR3K, VCL,
APOBEC1, NCSTN, RNMT, FIS1, RBM8A, NOG, GAN, PEX1, SLCO2A1, CERKL, PLIN3, PEX11A, COL3A1, DCAF17, NEGR1, FCER1G, TREX1, SDC1, ATL3, PITX2, B3GALT1, ATG10, NFE2L2, VPS41, THPO,
KIF5A, ITGB2, DAG1, CNTNAP1, PRX, RABL2B, ATXN1, FASLG, DES, B4GALT1, TGM2, TTLL1, CCR2, TPI1, PON1, ADIPOQ, STX8, OSBPL2, LTF, FOXF2, CAPN5, EZR, CD59, CSF2RA, CLCN6,
RIT2, GHITM, KCNC3, DHFR2, TIMP1, RNASEH2A, CTRB1, HSPB2, ANK2, NPDC1, NT5E, CTRL, ADAM10, FCGR1A, OVGP1, ADORA2A, MMP2, RMC1, PLA2G2A, AMFR, ATF4, ALS2, CD40LG, ZFHX3, RNASEH2C,
OSTM1, EXTL3, CTRB2, GAP43, EBP, RASA1, GLUL, LIF, MAPK1, MYH9, MAVS, SPI1, PRF1, ALDH7A1, KRAS, STX1B, TGFBRAP1, IL1RN, ANPEP, PDCD11, FADD, SMCR8, MUL1, AQP2, LMNB1,
ARL8A, FOXC1, MEF2D, ENTPD2, FUT4, PRKCA, STAT1, OPA3, ATP10D, ENO2, APOM, BNIP3L, RAB2A, EFNA5, TMEM11, TJP1, C4A, LRTOMT, BORCS6, HIKESHI, DNTT, MAN2A1, ATXN10, GYS1, MGAM2,
ATP6V0A2, FUT1, ARF6, STING1, MECOM, TRIM65, BCKDHA, TMEM165, AGPS, IKBKG, NR3C1, KL, ALG3, OPALIN, SLC20A2, PCCB, FUT8, SLC22A5, SPAG9, AMPH, PRKD1, GATM, ORM2, ACAD9, ST3GAL3,
CLEC7A, TECRL, IL34, MSN, FCGR2B, TALDO1, AFG3L2, FLCN, MTR, SV2A, MYOM2, GRIA2, NUS1, BAG5, IRF3, CD207, RDX, OCLN, SMPDL3A, SERPING1, HSF1, PLIN1, PRRT2, ALOXE3, SERPINF2,
CCDC62, GAD2, CXCL9, CD46, PTRHD1, KCNJ2, LMBRD1, TERT, ERBB2, ACO2, ORM1, NSMAF, VAMP4, SNX1, RAG2, SERPINA3, LCN2, CNDP1, PLA2G10, B3GALT2, ASPG, MYOC, HSPA2, SIGLEC1, LY86,
RELN, TRDN

Set: Sphingolipidosis
